Organism: Sus scrofa
Source: Gene Ontology annotations
Aspect: biological process
Evidence codes: IEA electronic annotation

Genes annotated directly (2):
- ERBB4 (erb-b2 receptor tyrosine kinase 4): involved in, IEA
- WNT1 (Wnt family member 1): involved in, IEA

Further genes annotated to more specific terms (2):
- SPTBN1 (spectrin beta, non-erythrocytic 1)
- TIGD5 (tigger transposable element derived 5)

GO term: central nervous system morphogenesis
The process in which the anatomical structure of the central nervous system is generated and organized. The central nervous system is the core nervous system that serves an integrating and coordinating function. In vertebrates it consists of the brain and spinal cord. In those invertebrates with a central nervous system it typically consists of a brain, cerebral ganglia and a nerve cord.
Identifier: GO:0021551
Parent terms: is a anatomical structure morphogenesis; part of central nervous system development
Child terms with annotated genes: central nervous system formation (2)
